HOXD8 (homeobox D8)
Homo sapiens, ChEA3 tissue library, heart

Content: genes co-expressed with the factor in samples of this tissue

Co-expressed genes (300):
SLC15A1, PTPRO, AC009336.19, EHF, HOXD9, HOXD4, SGK2, ZIM2, CRTAM, SIM1, FAM149A, HOXA5, LRRC34, THSD7B, SKAP1, ZFP91-CNTF, RP11-793H13.10, TSEN2P1, IGLV8-61, AC002985.3, NOX3, INMT-MINDY4, RP1-101G11.2, LYG1, TSKS,
CATSPER3, CNTN2, ARPC4-TTLL3, IGHV5-51, PFN4, AQP7P3, HOXC4, PPP1R36, PRRG2, RAPSN, RP5-874C20.8, KIF19, LY86, PMF1-BGLAP, CCDC62, KRABD1, NPM2, CCDC158, AC008074.1, CHURC1-FNTB, ZMYND15, VWA3A, TSNAXIP1, RP11-1012A1.4, CEACAM21,
AGMO, FCRL1, MCF2, C8G, EFHB, CFAP161, C10orf95, CD247, WASHC3, WDR49, IL36R, HCST, COX7A1, ELF5, IFT54, SLC12A1, EAF2, ZFP69, TTC21A, PKHD1, DPEP2, CD3E, CLEC18B, CTD-2192J16.17, ZHX1-C8orf76,
FAM81B, CES1P1, MPL, PAX2, HOXD10, HOXC5, DNAAF11, TREM2, CTD-2027I19.2, CCDC198, ANGPTL5, WSCD2, LRRIQ1, PARD6A, HOXD3, SLC5A8, PCDH15, CLDN8, MAMSTR, FLT3LG, RAD51C, LHX9, ZNF846, RBAK-RBAKDN, HOXB9,
FAT2, SHLD1, ELL3, PSME1, CDH7, HEXIM2, CAPN14, S100A2, GDA, ZNF622, AXDND1, ASB14, CALCR, ALOX15B, SLC34A1, ADAMTS7P1, KCNJ16, COP1, KCNJ1, RXFP2, PLA2G12B, DCAF6, RPGRIP1, DACH2, PACRGL,
PRIMPOL, PEX11G, PLS1, COX7A2, ASIC4, MTMR14, UCP1, CMSS1, TSBP1, EXOC3L4, NEK11, AURKC, RPL35AP31, BTBD8, DTX2P1, PARP6, TBC1D10C, TFCP2L1, TMEM63C, PAK3, GDPD1, FUT9, SCGB2B2, TOR1AIP1, ASB9,
GLT1D1, CEP19, CYP7B1, HOXA2, ZNF221, CCDC47, EIF1, SPEF2, SLC44A3, C1orf54, CSDE1, RASGRP4, MRPS22, CHURC1, TRAPPC13, CASR, KIF25, INTS9, FAM13C, CLDN16, RNASEH2B, PTPN7, ZNF670, MUSK, BMP3,
ZNF18, PCDH19, SLC13A1, ASIP, TSLIG2, ETFDH, DZANK1, SLC17A1, IL20RA, AC084219.2, SLC9A5, DMC1, KCNJ15, ATOX1, RUNDC3B, SLC25A3, SYBU, MAP7D1, DCHS2, RBM34, CRYZ, C11orf52, IL18RAP, NPY5R, NUDT6,
ZCWPW1, ZNF222, OPTN, IL2RB, VIP, TTC16, CA9, RP11-577N1.2, LRRC27, CRHR2, SYTL2, DNAJC24, ZNF34, B3GALNT2, PIWIL4, ANKDD1A, INTS8, ZNF879, LRRC23, P2RX4, LIPT2, MYL2, SPMIP6, RPL21P109, S100A6,
TSPAN1, ZNF2, EML6, UPF2, NSMCE2, SH2D2A, LIMCH1, IL34, ARMC3, MAGOH, FMN1, CLEC18A, ABCC8, PNPLA4, DACH1, BATF2, ZNF235, VAV1, NEK5, RASAL3, TYROBP, MTIF3, CD81, ZNF135, GDAP1,
KLHDC1, HAO2, THYN1, MBD2, TTC13, ZFP1, UQCR10, CFAP43, NKAIN3, ALKAL2, SKAP2, BIVM-ERCC5, ZNF461, MORN1, FBXL21P, NFKB1, FABP4, RP11-343C2.11, KHK, MYRFL, TMEM72, TXNRD3, DNAH7, TTC12, AQP7P2,
GLMN, PTCD3, ENPP5, RTN2, PSAP, ZNF653, DPP6, MAT2B, RP13-644M16.5, AIMP1, HDDC2, RAP1A, P2RX5, TOP6BL, NOTCH2, ENOX1, THUMPD2, ZNF182, TCEANC, MTM1, IFT74, TMEM217, AMPD3, AC007192.4, ZNF696
